Organism: Homo sapiens
Source: DisGeNET, all sources
Class: Disease or Syndrome

Score 0.3 or more (22):
ACTA2 ATOX1 ATP7A CASP3 CAT CP GPX1 HGF IFNA2 KRT7 KRT19 SMAD2 MET MKI67 MT1A SOD1 STAT3 TGFB1 CCS COX17 GNMT COMMD1

Disease: Cryptogenic Chronic Hepatitis
UMLS: C0524611
